Organism: Homo sapiens
Source: Harmonizome dataset COSMIC Cell Line Gene Mutation Profiles
Set type: cell line
Association: gene-cell line associations by mutation of gene in cell line
Measurement: gene mutation by data aggregation

Genes (725):
ABCA3, ABCA5, ABCA7, ABCC4, ABCD4, ABCF3, ABHD1, ABHD17B, ABI3BP, ACAD10, ACAD8, ACSF3, ACTL8, ACTL9, ACTR2, ADAM23, ADAMTS17, ADAMTSL4, ADCY10, ADGRA1, ADGRF3, ADGRG4, ADGRG7, ADNP2, ADORA2A,
AFF3, AGBL1, AGER, AGPAT5, AHNAK2, AKNAD1, AKR1B1, AKT3, ALDH2, ALG11, ALPK1, AMBP, AMOTL1, ANGPT2, ANKDD1A, ANKRD36C, ANO7, AOC2, AP3B1, APCS, APOA2, APPL2, AQP10, AQP4, ARFGAP1,
ARHGAP36, ARHGAP42, ARHGEF1, ARHGEF38, ARMC2, ARSK, ART3, ASAH1, ASB2, ASGR2, ASH1L, ASIC4, ASPM, ATF5, ATM, ATN1, ATP9B, AXIN2, B3GALT1, B3GAT1, BANF2, BANP, BAZ2A, BMPR2, BRD10,
BRD8, BRIP1, BTBD7, C8A, CAD, CADM4, CAMK2D, CARS2, CASP8, CCAR2, CCDC138, CCDC59, CCDC60, CCL23, CCL7, CCT6A, CD7, CDC14A, CDC27, CDHR5, CDK5RAP3, CDKN2C, CENPI, CEP126, CEP68,
CFAP36, CFAP46, CFAP65, CGB2, CHCHD5, CHI3L1, CHRNG, CIMAP1B, CISH, CIZ1, CKB, CLCA2, CLIP2, CLK1, CLLU1, CLN3, CLSPN, CNDP1, CNGA3, CNGB3, CNKSR1, CNOT12, COBLL1, COG5, COL11A2,
COL12A1, COL4A2-AS2, COL4A3, COL6A3, COL8A1, COPA, CPSF2, CPXM1, CRACR2A, CRB2, CRBN, CRTC3, CRYGA, CSF2RB, CSKMT, CTNNAL1, CXXC5, CYP20A1, CYP26A1, CYP2A6, CYP3A5, CYP4F22, DAB2, DACT3, DAO,
DCAF11, DCAF15, DCC, DCHS2, DCPS, DDX11, DDX27, DDX53, DEFB116, DEFB134, DET1, DIAPH2, DIS3L, DKK2, DLEC1, DMD, DNAH12, DNAH14, DNAH2, DNAH5, DNAI3, DNAJC12, DNAL4, DOCK1, DOCK11,
DPP6, DRC1, DSC3, DSCAML1, DSPP, DST, DTNA, DUOX2, DUSP1, DYNLT1, DYRK1A, E2F8, ECM1, EDC4, EHBP1L1, EHMT1, EID2B, ELAPOR1, ELF4, ELF5, ELOA2, EMILIN3, EML6, EMP2, ENDOV,
ENO1, EPB41L4B, EPHA2, EPPK1, EPS15, ERBB2, ESF1, ESRRG, ETAA1, ETV3, EVI5L, EVPL, F13B, FAM135B, FAM171B, FAM184A, FAM187A, FAM193B, FAM43A, FASTK, FAT4, FBLN2, FCN1, FEM1C, FETUB,
FHIP1B, FILIP1L, FLG, FLNB, FLT3, FLT4, FMN1, FMN2, FOCAD, FOXK2, FOXM1, FOXQ1, FZD1, GAB2, GAL3ST1, GAN, GCOM1, GEM, GEMIN7, GKN1, GLDC, GLT6D1, GLYATL1, GLYR1, GMCL1,
GOLGA6A, GOLGA6B, GPNMB, GPR108, GPR158, GPR180, GPX2, GRAMD1B, GRAMD1C, GRID2, GRK6, GRM5, GTPBP10, GUSB, H2BC12, H4C2, HARBI1, HECTD1, HECTD3, HECW2, HEPHL1, HGF, HIP1R, HLA-C, HLA-DOA,
HMCN1, HNRNPA1, HOXC5, HRNR, HS3ST2, HSD17B14, HSP90AA1, HSPA6, HSPBP1, HSPH1, HTR2C, HVCN1, HYDIN, ICAM5, IDH2, IFIH1, IFIT1B, IGF2BP1, IGFN1, IGSF9B, IL10RA, IL22RA2, IL33R, INPP5B, INPP5E,
IPO13, IRF2BP1, IRS1, IRX4, ITFG1, ITGA6, ITPKC, ITPR1, ITPR2, JAG1, KANK1, KANSL1, KASH5, KAT6A, KATNB1, KCNAB2, KCNH6, KCNK9, KCNT1, KDM5A, KIAA1549, KIAA1586, KIF15, KIR3DL1, KIR3DL2,
KIR3DL3, KLB, KLHDC1, KLHL11, KLHL14, KLK10, KRT33B, KRT6C, KRT72, KRT86, KRTAP10-2, KRTAP10-4, KRTAP10-7, KRTAP21-1, KRTAP5-10, KRTAP6-2, LAMTOR5, LAPTM4B, LCE1D, LHPP, LILRB3, LIMCH1, LIN28B, LINC02912, LMOD3,
LONRF1, LRBA, LRP1B, LRP2, LRP6, LRRK2, LRRTM1, LTF, LUZP1, LYPLAL1, MAGEC3, MAGI2, MAML3, MAP3K4, MAP3K5, MAPK1, MAPK7, MAPK9, MARCHF2, MAU2, MC2R, MCM10, MED16, MEGF8, MEI1,
MFSD6, MGAM, MICAL2, MICALL2, MIDN, MIER2, MIR7-3HG, MITF, MMAB, MOCS2, MORC2, MPP4, MRGPRX1, MRM1, MRPS22, MTHFD1L, MTMR14, MUC16, MUC4, MUC5AC, MUC5B, MUSK, MX1, MXRA5, MXRA8,
MYBPC2, MYO15A, MYO1B, MYO3B, MYO7B, MYOM3, NAA35, NACA, NARS1, NBPF10, NCAPD3, NEB, NEDD4, NELL2, NES, NF2, NFATC4, NFE2, NFE2L1, NFS1, NFYA, NKD1, NLRP2, NLRP3, NME4,
NMT2, NNT, NOX1, NPB, NRAP, NSRP1, NSUN6, NTMT2, NUP210, NUP85, NUTM2F, NWD1, OBSCN, OBSL1, OIT3, ONECUT1, OPCML, OPLAH, OR13C4, OR2G3, OR2M7, OR4C6, OR52I1, OR5H14, OR6K3,
OR7D2, OR7D4, OTUD7A, PA2G4, PABPC1, PAIP1, PAN2, PANK4, PAPPA2, PARP1, PARP9, PATE1, PATL1, PCDH10, PCDHA13, PCDHA9, PCDHB1, PCDHB10, PCDHB13, PCDHGC5, PCLO, PCM1, PCOLCE, PDE4DIP, PDE8B,
PEX12, PHC2, PHF2, PHKB, PI4K2B, PIF1, PIGU, PITPNM2, PIWIL3, PKN1, PKNOX2, PLCG1, PLCH1, PLVAP, PMEL, PML, PMPCB, PNPLA6, POLR2B, POT1, PPCDC, PPFIBP2, PPP1CA, PPP1R12B, PPP2R2C,
PPP2R5E, PRDM16, PREX1, PRKD1, PRKDC, PRMT9, PROCA1, PRODH, PRR9, PRUNE2, PSMB11, PSME3IP1, PTPN13, PTPN5, PUM2, PUS1, PXDN, RAB33B, RABGAP1L, RALGAPA1, RANBP2, RASA2, RASGRP1, RASGRP2, RB1,
RBFOX1, RBM19, RBM39, RBM5, RBP3, RBSN, RC3H2, RFESD, RFNG, RGS12, RGS22, RGS3, RHBDL3, RHBG, RHOXF2, RIC8A, RIOK1, RNASEH1, RNF13, RNF14, RNF214, ROBO2, RP1L1, RPL7, RPS6KB2,
RPTOR, RSKR, RUBCN, RUNX1T1, RXRB, RYR1, RYR2, SAMD15, SCAF8, SCMH1, SCN11A, SCRN2, SCYL3, SDCCAG8, SDHC, SDK2, SEC22A, SEC22C, SEC31A, SEMA3A, SEMA3D, SEMA4D, SERPINA10, SERPIND1, SETDB1,
SETX, SF3A1, SFI1, SFXN2, SGCB, SGCG, SHARPIN, SHC2, SIPA1L3, SIRPB2, SIRT4, SLAMF6, SLC10A3, SLC13A2, SLC1A3, SLC20A1, SLC22A3, SLC25A39, SLC37A3, SLC38A2, SLC4A3, SLC5A7, SLITRK3, SMARCA4, SMARCD3,
SMC4, SMTNL2, SPAG5, SPATA13, SPATA18, SPATA31D1, SPATA31D4, SPEF2, SPHKAP, SPINT1, SPON1, SPTB, SPTBN2, SRCAP, SRRT, ST6GALNAC4, ST8SIA2, STK39, STX7, SUMF2, SUN1, SURF6, SVBP, SVEP1, SYNE1,
SYNE2, SYNJ1, SYT1, SYTL2, TACC2, TAGAP, TAPBP, TAS2R31, TAS2R42, TBC1D17, TBC1D2, TEKT4, TENM4, TET2, TET3, TIAM1, TIE1, TMEM141, TMEM178A, TMEM198, TMPPE, TNFAIP3, TNIK, TNRC6B, TOR1B,
TP53, TPCN1, TPPP2, TPTE2, TRIM2, TRIP12, TRMT10A, TROAP, TRPV3, TSHZ3, TSPAN32, TSSK1B, TSSK3, TSTD2, TTC21A, TTC24, TTN, TWF1, UBAP2, UBASH3A, UBTF, UCK1, UGT2A1, UHRF1, UMPS,
UNC13D, UNC5D, UNC80, UQCRC2, URB2, USP28, USP31, USP36, USP47, VAX2, VNN1, VPS13B, VWCE, WDFY3, WDFY4, WDR12, WDR7, WNT5B, XIRP2, XPNPEP1, XPO7, ZBTB22, ZCCHC14, ZDHHC11, ZDHHC5,
ZEB2, ZFC3H1, ZFHX2, ZFHX4, ZFP62, ZIC4, ZKSCAN2, ZMYM5, ZMYND8, ZNF142, ZNF280C, ZNF287, ZNF536, ZNF57, ZNF600, ZNF687, ZNF749, ZNF768, ZNF784, ZNF839, ZNF85, ZNFX1, ZPBP, ZSCAN20, ZSCAN5B

Set: 5637
